Organism: Homo sapiens
Source: Enrichr library COMPARTMENTS Curated 2025
Set type: proteins located in a subcellular compartment
Resource: https://compartments.jensenlab.org/Search

Genes (13):
- HSD17B10 (hydroxysteroid 17-beta dehydrogenase 10)
- NLRP2B (NLR family pyrin domain containing 2B)
- POP5 (POP5 ribonuclease P/MRP subunit)
- POP7 (POP7 ribonuclease P/MRP subunit)
- PRORP (protein only RNase P catalytic subunit)
- PYDC1 (pyrin domain containing 1)
- RPP14 (ribonuclease P/MRP subunit p14)
- RPP21 (ribonuclease P subunit p21)
- RPP25 (ribonuclease P/MRP subunit p25)
- RPP30 (ribonuclease P/MRP subunit p30)
- RPP38 (ribonuclease P/MRP subunit p38)
- RPP40 (ribonuclease P/MRP subunit p40)
- TRMT10C (tRNA methyltransferase 10C, mitochondrial RNase P subunit)

Set: RIBONUCLEASE P COMPLEX
